Organism: Xenopus tropicalis
Source: Alliance of Genome Resources disease annotations
Evidence codes: IEA electronic annotation

Associated genes (1):
- thoc2 (THO complex 2): implicated via orthology, IEA based on THOC2 (Hsa), Thoc2 (Mmu)

Disease: X-linked intellectual disability-short stature-overweight syndrome
A syndromic X-linked intellectual disability characterized by borderline to severe intellectual disability often associated with speech delay, short stature, elevated body mass index, and a truncal obesity pattern in older males that has material basis in hemizygous mutation in the THOC2 gene on chromosome Xq25.
Identifier: DOID:0112056
Synonyms: Kumar type of X-linked syndromic intellectual developmental disorder; MRX12; MRX35; MRXSK; XLID12; X-linked intellectual developmental disorder 12
Parent terms: is a syndromic X-linked intellectual disability; is a X-linked recessive disease
